Organism: Canis lupus familiaris
Source: Gene Ontology annotations
Aspect: biological process
Evidence codes: IEA electronic annotation

Genes annotated directly (1):
- SELENON (selenoprotein N): involved in, IEA

GO term: skeletal muscle satellite cell maintenance involved in skeletal muscle regeneration
Any process by which the number of skeletal muscle satellite cells in a skeletal muscle is maintained during muscle regeneration. There are at least three mechanisms by which this is achieved. Skeletal muscle satellite stem cell asymmetric division ensures satellite stem cell numbers are kept constant. Symmetric division of these cells amplifies the number of skeletal muscle satellite stem cells. Some adult skeletal muscle myoblasts (descendants of activated satellite cells) can develop back into quiescent satellite cells, replenishing the overall pool of satellite cells.
Identifier: GO:0014834
Synonyms: satellite cell compartment self-renewal involved in skeletal muscle regeneration; satellite cell population maintenance
Parent terms: is a maintenance of cell number; part of skeletal muscle tissue regeneration
